Organism: Homo sapiens
Source: Probes & Drugs

Targets (4):
- PDE4C (phosphodiesterase 4C): biochemical pActivity 7.17
- PDE4A (phosphodiesterase 4A): biochemical pActivity 7.06; cellular pActivity 6.59
- PDE4B (phosphodiesterase 4B): biochemical pActivity 9.22
- PDE4D (phosphodiesterase 4D): biochemical pActivity 9.0; cellular pActivity 6.24

Compound: PD004582
